Eumenes pomiformis: curated Gene Ontology annotations
Source: UniProt-GOA
Evidence codes: EXP inferred from experiment

extracellular region (cellular component, GO:0005576)
- D1MEI6 (Eumenitin VP1): located in, EXP PMID:20096300
- D1MEI7 (Venom peptide 2a): located in, EXP PMID:20096300
- D1MEI8 (Venom peptide 2b): located in, EXP PMID:20096300
